Dag1
Mus musculus, miEAA, miRTarBase mature

microRNAs (3):
mmu-miR-223-3p, mmu-miR-30e-5p, mmu-miR-324-3p
